Gene set: Fundus dystrophy pseudoinflammatory of Sorsby
Species: Homo sapiens
Database: Enrichr library Rare Diseases AutoRIF ARCHS4 Predictions
Set type: genes associated with a disease
Resource: https://amp.pharm.mssm.edu/geneshot/

Genes (200):
MYBBP1A, ANAPC2, PLXNB2, PKM, EIF3B, SENP3, STRN4, GIPC1, FUBP3, SNX33, CDC42BPB, TRIM28, TPM4, PRRC2B, FBXL19, HNRNPL, KHSRP, SURF4, NOP9, FSCN1, USP5, CEP170B, CARM1, APP, HNRNPUL1,
PHRF1, ZC3H7B, TM9SF3, SLC39A7, PTPN11, ADAM15, GANAB, PSMD3, GNB1, INTS1, LARP1, VCP, MINK1, LAMC1, ZNF598, NFE2L1, MAZ, CNOT12, CCDC71, BCAR1, EIF4G1, SELENON, SPTBN1, DLST, CCAR2,
NEURL4, ITGAV, MYO1C, PCNX3, ZNF768, ZNF664, GATAD2A, CTDSP2, SEC16A, COPG1, DOCK1, SHC1, CD81, NUMA1, UBE3C, UBTF, SEC61A1, ATXN7L3, TRIO, GBF1, CRIM1, MOGS, INPPL1, KDM5C, TMEM250,
EPHB4, DYNC1H1, EIF4H, BLTP2, SEPTIN9, ZNF282, SUPT6H, IRAK1, DVL3, ABL1, LRRC59, PRKCSH, CENPB, MAPKAP1, GTF3C1, HCFC1, NUCB1, MGAT4B, TRAF7, LIMA1, SCAF1, WDR1, HDLBP, FAM120A, KIF1C,
OS9, ACTN4, DAPK3, PXDN, SPINDOC, SKI, DAB2IP, GNG12, MPRIP, INF2, HDGF, CHPF2, CANT1, TMEM63B, U2AF2, ITGB1, YKT6, ANKRD52, SZRD1, LAMP1, CAPNS1, PTBP1, INCENP, PIEZO1, SPTAN1,
SLC7A1, COL4A2, PRRC2A, NDST1, AKT1, SERPINH1, NIBAN2, CLUH, GCN1, CHD4, CTNNA1, HUWE1, PLCB3, RAB35, PLXND1, CIC, ARHGAP35, UPF1, SLC4A2, AP3D1, GLYR1, NELFB, SREBF2, GALNT2, NACC1,
KIAA2013, ICMT, GPR107, LAMB1, SDF4, EEF2, ECE1, DNM2, ACIN1, TBC1D9B, DVL1, ERF, HIRA, CALR, GNA12, PVR, MYH9, NCOR2, RCC2, ARHGEF2, RAD23B, CLIC4, ATXN2L, LZTS2, PRPF19,
PLEKHM2, APH1A, DAG1, FLII, P4HB, PTPA, SCRIB, TAOK2, CLTC, FLNA, PRPF8, LMNB2, FAM168B, SLC27A4, DDB1, KIRREL1, CTNND1, ZDHHC5, TRRAP, SMG5, HSPG2, MYOF, SBF1, MLEC, GNA11
